Relations of Homo sapiens CC2D1A in curated interaction databases, through Pathway Commons

CC2D1A interacts with AATK (IntAct/BioGRID) [PMID 35384245]; ACE2 (BioGRID) [PMID 34709727]; ACIN1 (BioGRID) [PMID 35831314]; ACP2 (BioGRID) [PMID 33961781]; ACTB (BioGRID) [PMID 34079125]; ANKFY1 (BioGRID) [PMID 34079125]; APEX1 (BioGRID) [PMID 28986522]; ARL10 (BioGRID) [PMID 35844135]; ARL8B (BioGRID) [PMID 35844135]; ATG16L1 (BioGRID) [PMID 37689310]; BICD1 (BioGRID) [PMID 28718761]; BICD2 (BioGRID) [PMID 28718761]; BRD3 (BioGRID) [PMID 30554943]; C19orf33 (BioGRID) [PMID 35831314]; CAV1 (BioGRID) [PMID 33961781, 34079125]; CAVIN1 (BioGRID) [PMID 35831314]; CAVIN2 (BioGRID) [PMID 35831314]; CCNF (BioGRID) [PMID 36114006]; CDC37 (IntAct/BioGRID) [PMID 21900206]; CDH1 (BioGRID) [PMID 25468996]; CEP104 (IntAct/BioGRID) [PMID 26638075]; CEP128 (IntAct/BioGRID) [PMID 26638075]; CEP135 (IntAct/BioGRID) [PMID 26638075]; CEP152 (IntAct/BioGRID) [PMID 26638075]; CEP162 (IntAct/BioGRID) [PMID 26638075].
CC2D1A interacts with CEP170 (IntAct/BioGRID) [PMID 26638075]; CEP19 (IntAct/BioGRID) [PMID 26638075]; CEP43 (IntAct/BioGRID) [PMID 26638075]; CEP44 (IntAct/BioGRID) [PMID 26638075]; CEP89 (IntAct/BioGRID) [PMID 26638075]; CFTR (IntAct) [PMID 36012204]; CHMP4A (IntAct/BioGRID/HPRD) [PMID 16730941]; CHMP4B (IntAct/BioGRID) [PMID 16730941, 26496610, 31586073, 35271311]; CHMP4C (IntAct/BioGRID/HPRD) [PMID 16730941]; CLTA (BioGRID) [PMID 34079125]; CLTB (BioGRID) [PMID 34079125]; CNTRL (IntAct/BioGRID) [PMID 26638075]; COPA (BioGRID) [PMID 35831314]; COPS5 (BioGRID) [PMID 31950832]; CPEB1 (IntAct/BioGRID) [PMID 35140242]; CPEB4 (BioGRID) [PMID 29395067]; CRYAA (BioGRID) [PMID 33961781]; CRYAB (IntAct/BioGRID) [PMID 26186194, 28514442, 33961781]; CTIF (BioGRID) [PMID 29395067]; CYLD (BioGRID) [PMID 31762063]; DCAF8 (BioGRID) [PMID 35831314]; DCTN1 (IntAct/BioGRID) [PMID 26638075, 34079125]; DNAJC1 (BioGRID) [PMID 33957083]; EBAG9 (BioGRID) [PMID 34079125]; EFTUD2 (BioGRID) [PMID 28515276].
CC2D1A interacts with EMD (BioGRID) [PMID 34079125]; ENTR1 (BioGRID) [PMID 29395067]; ESR2 (BioGRID) [PMID 29509190]; FAM184A (BioGRID) [PMID 33957083]; FBF1 (IntAct/BioGRID) [PMID 26638075]; FGFR1 (IntAct/BioGRID) [PMID 35384245]; FGFR4 (IntAct/BioGRID) [PMID 35384245]; FTL (BioGRID) [PMID 33961781]; GJA1 (BioGRID) [PMID 34079125]; H2AC14 (BioGRID) [PMID 35831314]; H2AX (BioGRID) [PMID 35831314]; H2BC9 (IntAct/BioGRID) [PMID 30021884]; HAP1 (BioGRID) [PMID 33961781]; HNRNPUL2 (BioGRID) [PMID 35831314]; HOOK1 (BioGRID) [PMID 28718761]; HOOK3 (BioGRID) [PMID 28718761]; HSPA2 (BioGRID) [PMID 33961781]; IFITM1 (BioGRID) [PMID 34709727]; IFITM3 (BioGRID) [PMID 34709727]; IMPDH2 (BioGRID) [PMID 34079125]; JUN (IntAct) [PMID 25609649]; KBTBD4 (BioGRID) [PMID 33417871]; LAMTOR1 (BioGRID) [PMID 34079125]; LDAF1 (BioGRID) [PMID 33961781]; LRP1 (BioGRID) [PMID 20205790].
CC2D1A interacts with LRWD1 (BioGRID) [PMID 26344197]; MAP1B (BioGRID) [PMID 35831314]; MEX3B (BioGRID) [PMID 29395067]; MEX3C (IntAct) [PMID 22863774]; MIER1 (BioGRID) [PMID 35831314]; MKS1 (IntAct/BioGRID) [PMID 26638075]; MRAP2 (IntAct/BioGRID) [PMID 28514442, 33961781]; MTMR4 (BioGRID) [PMID 28675297]; MYO1E (BioGRID) [PMID 35831314]; NAA40 (BioGRID) [PMID 33916271]; NCOA2 (BioGRID) [PMID 16051665]; NDN (IntAct/BioGRID) [PMID 32529326]; NIN (IntAct/BioGRID) [PMID 26638075, 28718761]; NINL (IntAct/BioGRID) [PMID 26638075, 28718761]; NOLC1 (BioGRID) [PMID 35831314]; OCLN (BioGRID) [PMID 34079125]; OFD1 (IntAct/BioGRID) [PMID 26638075]; PARD3 (BioGRID) [PMID 34079125]; PCM1 (IntAct/BioGRID) [PMID 26638075, 34079125]; PEX14 (BioGRID) [PMID 34079125]; PIPSL (BioGRID) [PMID 33961781]; PKHD1 (BioGRID) [PMID 34079125]; PRKACA (BioGRID) [PMID 33957083]; PTGES3 (BioGRID) [PMID 33961781]; RAB11A (BioGRID) [PMID 34079125].
CC2D1A interacts with RAB4A (BioGRID) [PMID 34079125]; RAB5A (BioGRID) [PMID 34079125]; RAB9A (BioGRID) [PMID 34079125]; RAC1 (BioGRID) [PMID 31871319]; RAC3 (BioGRID) [PMID 31871319]; RAF1 (BioGRID) [PMID 36244648]; REEP5 (BioGRID) [PMID 35831314]; RET (BioGRID) [PMID 26638075, 34079125]; RHOB (BioGRID) [PMID 34079125]; RHOD (BioGRID) [PMID 31871319]; RHOJ (BioGRID) [PMID 31871319]; RHOQ (BioGRID) [PMID 31871319]; RIGI (BioGRID) [PMID 32513696]; RNF149 (BioGRID) [PMID 33961781]; RPL31 (BioGRID) [PMID 35831314]; RPL5 (BioGRID) [PMID 35831314]; RUVBL2 (BioGRID) [PMID 35831314]; SAP30BP (BioGRID) [PMID 35831314]; SLC1A1 (IntAct/BioGRID) [PMID 28514442, 33961781]; SLC31A1 (BioGRID) [PMID 33961781]; SPICE1 (IntAct/BioGRID) [PMID 26638075]; SQSTM1 (BioGRID) [PMID 34079125]; STAU1 (BioGRID) [PMID 36232890]; STIL (IntAct/BioGRID) [PMID 26638075]; STK38L (IntAct) [PMID 30108113].
CC2D1A interacts with STX4 (BioGRID) [PMID 34079125]; STX7 (BioGRID) [PMID 34079125]; SYNE3 (BioGRID) [PMID 34079125]; THRAP3 (BioGRID) [PMID 35831314]; TIPARP (BioGRID) [PMID 35439318]; TJP2 (BioGRID) [PMID 34079125]; TMPO (BioGRID) [PMID 34079125]; TOP3B (BioGRID) [PMID 35748872]; TRIM36 (BioGRID) [PMID 34079125]; TRIM67 (BioGRID) [PMID 36215168]; TRMT10C (BioGRID) [PMID 35831314]; TSPAN3 (IntAct/BioGRID) [PMID 26186194, 28514442, 33961781]; UBQLN2 (BioGRID) [PMID 33277362]; UNK (BioGRID) [PMID 29395067]; VIM (BioGRID) [PMID 34079125]; XPO1 (BioGRID) [PMID 26673895]; YWHAH (IntAct/BioGRID) [PMID 36931259]; ZC3H7A (BioGRID) [PMID 29395067, 30995489]; ZFYVE16 (BioGRID) [PMID 34761192].